sprouting angiogenesis
Xenopus tropicalis, Gene Ontology annotations

The extension of new blood vessels from existing vessels into avascular tissues, this process includes the specialization of endothelial cells into leading tip and stalk cells, proliferation and migration of the endothelial cells and cell adhesion resulting in angiogenic sprout fusion or lumen formation.

Identifier: GO:0002040
Parent terms: is a angiogenesis
Child terms with annotated genes: cell migration involved in sprouting angiogenesis (1)
Aspect: biological process
Evidence codes: IBA biological aspect of ancestor; IEA electronic annotation; ISS sequence or structural similarity

Genes annotated directly (4):
- e2f8 (E2F transcription factor 8): acts upstream of or within, IEA
- loxl2 (lysyl oxidase like 2): acts upstream of or within, ISS
- e2f7 (E2F transcription factor 7): acts upstream of or within, IEA
- ccbe1 (collagen and calcium binding EGF domains 1): acts upstream of or within, IEA

Genes annotated directly: involved in, IBA (9):
adgra2, flt4, nrp1, reck, rnf213, rnf213.2, vegfa, vegfb, vegfd

Further genes annotated to more specific terms (1):
- srf (serum response factor)
